Relations of Homo sapiens MAGOH2P in curated interaction databases, through Pathway Commons

MAGOH2P interacts with EIF4A3 (BioGRID) [PMID 23084401]; MAGOH (BioGRID) [PMID 23084401].